Organism: Mus musculus
Source: Mouse Genome Informatics, Mammalian Phenotype annotations of single-gene genotypes

Genes whose perturbation gives this phenotype (2):
- Sall1 (spalt like transcription factor 1): Sall1<tm1Mrau>/Sall1<+> PMID:12915476
- Sall4 (spalt like transcription factor 4): Sall4<tm1Brd>/Sall4<+> PMID:17216607

Phenotype: absent triquetrum
missing the bone in the proximal row of the carpus that has a pyramidal shape and that is situated between the lunate and pisiform bones
Identifier: MP:0030862
Synonyms: absent triangular bone; absent triquetral bone; absent ulnare
Parent terms: is a absent carpal bone; is a abnormal triquetrum morphology
